Relations of Homo sapiens VN1R10P in curated interaction databases, through Pathway Commons

VN1R10P interacts with ZDHHC17 (BioGRID) [PMID 24705354].